Disease: tuberculosis
Species: Rattus norvegicus
Database: Alliance of Genome Resources disease annotations
Description: A primary bacterial infectious disease that is located in lungs, located in lymph nodes, located in pericardium, located in brain, located in pleura or located in gastrointestinal tract, has material basis in Mycobacterium tuberculosis, which is transmitted by droplets released into the air when an infected person coughs or sneezes.
Identifier: DOID:399
Synonyms: Bcg infection, tuberculoid, antibiotic-responsive; Koch's disease; Koch disease; Kochs Disease; mycobacterium tuberculosis; tuberculoses
Parent terms: is a primary bacterial infectious disease; is a Mycobacterium Infections; is a Disease Susceptibility
Child terms with annotated genes: extrapulmonary tuberculosis (22); infantile onset multisystem autoimmune disease 4 (1); ocular tuberculosis (1); pulmonary tuberculosis (108); multidrug-resistant tuberculosis (5)
Evidence codes: IEA electronic annotation

Associated genes (75):
- Bpi (bactericidal/permeability-increasing protein): marker via orthology, IEA based on BPI (Hsa)
- Btnl2 (butyrophilin-like 2): implicated via orthology, IEA based on BTNL2 (Hsa)
- Ccl1 (C-C motif chemokine ligand 1): implicated via orthology, IEA based on CCL1 (Hsa)
- Cd14 (CD14 molecule): marker via orthology, IEA based on CD14 (Hsa)
- Cd209a (CD209a molecule): implicated via orthology, IEA based on CD209 (Hsa)
- Cd209al1 (CD209a molecule like 1): implicated via orthology, IEA based on CD209 (Hsa)
- Cd209al3 (CD209a molecule like 3): implicated via orthology, IEA based on CD209 (Hsa)
- Cd209c (CD209c molecule): implicated via orthology, IEA based on CD209 (Hsa)
- Cd209d (CD209d molecule): implicated via orthology, IEA based on CD209 (Hsa)
- Cd209e (CD209e molecule): implicated via orthology, IEA based on CD209 (Hsa)
- Cd209el1 (CD209e molecule like 1): implicated via orthology, IEA based on CD209 (Hsa)
- Cd274 (CD274 molecule): marker via orthology, IEA based on CD274 (Hsa)
- Chit1 (chitinase 1): implicated via orthology, IEA based on CHIT1 (Hsa)
- Cish (cytokine inducible SH2-containing protein): implicated via orthology, IEA based on CISH (Hsa)
- Cxcl9 (C-X-C motif chemokine ligand 9): marker via orthology, IEA based on CXCL9 (Hsa)
- Cyp2b1 (cytochrome P450, family 2, subfamily b, polypeptide 1): implicated via orthology, IEA based on CYP2B6 (Hsa)
- Cyp2b12 (cytochrome P450, family 2, subfamily b, polypeptide 12): implicated via orthology, IEA based on CYP2B6 (Hsa)
- Cyp2b14 (cytochrome P450, family 2, subfamily b, polypeptide 14): implicated via orthology, IEA based on CYP2B6 (Hsa)
- Cyp2b15 (cytochrome P450, family 2, subfamily b, polypeptide 15): implicated via orthology, IEA based on CYP2B6 (Hsa)
- Cyp2b2 (cytochrome P450, family 2, subfamily b, polypeptide 2): implicated via orthology, IEA based on CYP2B6 (Hsa)
- Cyp2b21 (cytochrome P450, family 2, subfamily b, polypeptide 21): implicated via orthology, IEA based on CYP2B6 (Hsa)
- Cyp2b3 (cytochrome P450, family 2, subfamily b, polypeptide 3): implicated via orthology, IEA based on CYP2B6 (Hsa)
- Cyp2c24 (cytochrome P450, family 2, subfamily c, polypeptide 24): implicated via orthology, IEA based on CYP2C19 (Hsa)
- Cyp2c55 (cytochrome P450, family 2, subfamily c, polypeptide 55): implicated via orthology, IEA based on CYP2C19 (Hsa)
- Cyp2c6 (cytochrome P450, family 2, subfamily C, polypeptide 6): implicated via orthology, IEA based on CYP2C19 (Hsa)
- Cyp2c66 (cytochrome P450, family 2, subfamily c, polypeptide 66): implicated via orthology, IEA based on CYP2C19 (Hsa)
- Ereg (epiregulin): implicated via orthology, IEA based on EREG (Hsa)
- Gc (vitamin D binding protein): marker via orthology, IEA based on GC (Hsa)
- H2-m10.6l (histocompatibility 2, M region locus 10.6 like): implicated via orthology, IEA based on HLA-B (Hsa)
- Ifng (interferon gamma): implicated via orthology, IEA based on IFNG (Hsa)
- Ifngr1 (interferon gamma receptor 1): implicated via orthology, IEA based on IFNGR1 (Hsa)
- Igtp (interferon gamma induced GTPase): implicated via orthology, IEA based on IRGM (Hsa)
- Il12rb1 (interleukin 12 receptor subunit beta 1): implicated via orthology, IEA based on IL12RB1 (Hsa)
- Il1b (interleukin 1 beta): implicated via orthology, IEA based on IL1B (Hsa)
- Il22 (interleukin 22): marker via orthology, IEA based on IL22 (Hsa)
- Il27 (interleukin 27): marker via orthology, IEA based on IL27 (Hsa)
- Il33 (interleukin 33): marker via orthology, IEA based on IL33 (Hsa)
- Irak3 (interleukin-1 receptor-associated kinase 3): marker via orthology, IEA based on IRAK3 (Hsa)
- Irgm (immunity-related GTPase M): implicated via orthology, IEA based on IRGM (Hsa)
- Kir3dl1 (killer cell immunoglobulin like receptor, three Ig domains and long cytoplasmic tail 1): implicated via orthology, IEA based on KIR3DL1 (Hsa), KIR3DS1 (Hsa)
- Klrk1 (killer cell lectin like receptor K1): marker via orthology, IEA based on KLRK1 (Hsa)
- Lbp (lipopolysaccharide binding protein): marker via orthology, IEA based on LBP (Hsa)
- LOC103691092 (cytochrome P450 2B9-like): implicated via orthology, IEA based on CYP2B6 (Hsa)
- Nfe2l2 (NFE2 like bZIP transcription factor 2): implicated via orthology, IEA based on NFE2L2 (Hsa)
- Nrg1 (neuregulin 1): implicated via orthology, IEA based on NRG1 (Hsa)
- Pdcd1 (programmed cell death 1): marker via orthology, IEA based on PDCD1 (Hsa)
- Rora (RAR-related orphan receptor A): marker via orthology, IEA based on RORA (Hsa)
- Rorc (RAR-related orphan receptor C): marker via orthology, IEA based on RORC (Hsa)
- RT1-A1 (RT1 class Ia, locus A1): implicated via orthology, IEA based on HLA-B (Hsa)
- RT1-A2 (RT1 class Ia, locus A2): implicated via orthology, IEA based on HLA-B (Hsa)
- RT1-B (RT1 class II, locus B): implicated via orthology, IEA based on HLA-DQB1 (Hsa)
- RT1-Bb (RT1 class II, locus Bb): implicated via orthology, IEA based on HLA-DQB1 (Hsa)
- RT1-CE1 (RT1 class I, locus1): implicated via orthology, IEA based on HLA-B (Hsa)
- RT1-CE11 (RT1 class I, locus CE11): implicated via orthology, IEA based on HLA-B (Hsa)
- RT1-CE14 (RT1 class I, locus CE14): implicated via orthology, IEA based on HLA-B (Hsa)
- RT1-CE16 (RT1 class I, locus CE16): implicated via orthology, IEA based on HLA-A (Hsa), HLA-B (Hsa)
- RT1-CE2 (RT1 class I, locus CE2): implicated via orthology, IEA based on HLA-B (Hsa)
- RT1-Db1 (RT1 class II, locus Db1): implicated via orthology, IEA based on HLA-DRB1 (Hsa)
- RT1-Db2 (RT1 class II, locus Db2): implicated via orthology, IEA based on HLA-DRB1 (Hsa)
- RT1-M10-ps4 (RT1 class I, locus M10, pseudogene 4): implicated via orthology, IEA based on HLA-B (Hsa)
- RT1-M2 (RT1 class Ib, locus M2): implicated via orthology, IEA based on HLA-B (Hsa)
- RT1-S3 (RT1 class Ib, locus S3): implicated via orthology, IEA based on HLA-B (Hsa)
- Slc11a1 (solute carrier family 11 member 1): implicated via orthology, IEA based on SLC11A1 (Hsa)
- Sp110 (SP110 nuclear body protein): implicated via orthology, IEA based on SP110 (Hsa)
- Spp1 (secreted phosphoprotein 1): implicated via orthology, IEA based on SPP1 (Hsa)
- Stat1 (signal transducer and activator of transcription 1): implicated via orthology, IEA based on STAT1 (Hsa)
- Stat4 (signal transducer and activator of transcription 4): implicated via orthology, IEA based on STAT1 (Hsa)
- Tirap (TIR domain containing adaptor protein): implicated via orthology, IEA based on TIRAP (Hsa)
- Tlr1 (toll-like receptor 1): implicated via orthology, IEA based on TLR1 (Hsa)
- Tlr2 (toll-like receptor 2): implicated via orthology, IEA based on TLR2 (Hsa)
- Tlr4 (toll-like receptor 4): implicated via orthology, IEA based on TLR4 (Hsa)
- Tlr6 (toll-like receptor 6): implicated via orthology, IEA based on TLR6 (Hsa)
- Tnf (tumor necrosis factor): marker via orthology, IEA based on TNF (Hsa)
- Tnfrsf1b (TNF receptor superfamily member 1B): implicated via orthology, IEA based on TNFRSF1B (Hsa)
- Vdr (vitamin D receptor): implicated via orthology, IEA based on VDR (Hsa)

Further genes annotated to more specific terms (83):
- Abcb1a (ATP binding cassette subfamily B member 1A)
- Abcb1b (ATP-binding cassette, sub-family B member 1B)
- Ada (adenosine deaminase)
- Adipoq (adiponectin, C1Q and collagen domain containing)
- Akt1 (AKT serine/threonine kinase 1)
- Alox5 (arachidonate 5-lipoxygenase)
- Atf3 (activating transcription factor 3)
- C3 (complement C3)
- Ccl12 (C-C motif chemokine ligand 12)
- Ccl2 (C-C motif chemokine ligand 2)
- Ccl22 (C-C motif chemokine ligand 22)
- Ccl5 (C-C motif chemokine ligand 5)
- Ccr2 (C-C motif chemokine receptor 2)
- Ccr5 (C-C motif chemokine receptor 5)
- Cd163 (CD163 molecule)
- Cd1d1 (CD1d1 molecule)
- Cd36 (CD36 molecule)
- Cd40lg (CD40 ligand)
- Cd86 (CD86 molecule)
- Clec4m (C-type lectin domain family 4 member M)
- Crp (C-reactive protein)
- Cxcl10 (C-X-C motif chemokine ligand 10)
- Cyba (cytochrome b-245 alpha chain)
- Cyp27b1 (cytochrome P450, family 27, subfamily b, polypeptide 1)
- Ddit3 (DNA-damage inducible transcript 3)
- Dusp14 (dual specificity phosphatase 14)
- Dusp14l1 (dual specificity phosphatase 14-like 1)
- Egfr (epidermal growth factor receptor)
- Fcgr1a (Fc gamma receptor 1A)
- Foxp3 (forkhead box P3)
- Gbe1 (1,4-alpha-glucan branching enzyme 1)
- Gbp5 (guanylate binding protein 5)
- Gstm1 (glutathione S-transferase mu 1)
- Gstm2 (glutathione S-transferase mu 2)
- Gstt1 (glutathione S-transferase theta 1)
- Gzma (granzyme A)
- Havcr2 (hepatitis A virus cellular receptor 2)
- Ido1 (indoleamine 2,3-dioxygenase 1)
- Ifngr2 (interferon gamma receptor 2)
- Il10 (interleukin 10)
- Il13 (interleukin 13)
- Il15 (interleukin 15)
- Il17a (interleukin 17A)
- Il17f (interleukin 17F)
- Il18 (interleukin 18)
- Il1rn (interleukin 1 receptor antagonist)
- Il23r (interleukin 23 receptor)
- Il4r (interleukin 4 receptor)
- Il6 (interleukin 6)
- Il6r (interleukin 6 receptor)
- Irak1 (interleukin-1 receptor-associated kinase 1)
- Itih4 (inter-alpha-trypsin inhibitor heavy chain 4)
- Jun (Jun proto-oncogene, AP-1 transcription factor subunit)
- LOC120102174 (macrophage migration inhibitory factor-like)
- Lta (lymphotoxin alpha)
- Marco (macrophage receptor with collagenous structure)
- Mbl2 (mannose binding lectin 2)
- Mif (macrophage migration inhibitory factor)
- Mif-ps1 (macrophage migration inhibitory factor, pseudogene 1)
- Mifl2 (macrophage migration inhibitory factor like 2)
- Mifl3 (macrophage migration inhibitory factor like 3)
- Mifl4 (macrophage migration inhibitory factor like 4)
- Mir30a (microRNA 30a)
- Mmp9 (matrix metallopeptidase 9)
- Nat1 (N-acetyltransferase 1)
- Nat2 (N-acetyltransferase 2)
- Nat3 (N-acetyltransferase 3)
- Nfkbia (NFKB inhibitor alpha)
- Nod2 (nucleotide-binding oligomerization domain containing 2)
- Nos2 (nitric oxide synthase 2)
- Pdcd1lg2 (programmed cell death 1 ligand 2)
- Plaur (plasminogen activator, urokinase receptor)
- Ptgdr2 (prostaglandin D2 receptor 2)
- Ptpn22 (protein tyrosine phosphatase, non-receptor type 22)
- RT1-Hb-ps1 (RT1 class II, locus Hb, pseudogene 1)
- Sftpa1 (surfactant protein A1)
- Tap1 (transporter 1, ATP binding cassette subfamily B member)
- Tap2 (transporter 2, ATP binding cassette subfamily B member)
- Tlr10 (toll like receptor 10)
- Tlr8 (toll-like receptor 8)
- Tlr9 (toll-like receptor 9)
- Tnc (tenascin C)
- Trem1 (triggering receptor expressed on myeloid cells 1)
